# Regulation of ornithine decarboxylase (ODC)

Organism: Homo sapiens
Source: Harmonizome dataset Reactome Pathways 2024
Set type: pathway
Association: protein-pathway associations from curated pathways
Measurement: association by literature curation

Genes (38):
- PSMC4 (proteasome 26S subunit, ATPase 4)
- PSMB6 (proteasome 20S subunit beta 6)
- PSMB7 (proteasome 20S subunit beta 7)
- PSMA4 (proteasome 20S subunit alpha 4)
- PSMC5 (proteasome 26S subunit, ATPase 5)
- PSMB4 (proteasome 20S subunit beta 4)
- PSMC1 (proteasome 26S subunit, ATPase 1)
- PSMD6 (proteasome 26S subunit, non-ATPase 6)
- PSMD2 (proteasome 26S subunit ubiquitin receptor, non-ATPase 2)
- PSMD8 (proteasome 26S subunit, non-ATPase 8)
- PSMA5 (proteasome 20S subunit alpha 5)
- PSMD12 (proteasome 26S subunit, non-ATPase 12)
- PSMD13 (proteasome 26S subunit, non-ATPase 13)
- ODC1 (ornithine decarboxylase 1)
- OAZ1 (ornithine decarboxylase antizyme 1)
- PSMA3 (proteasome 20S subunit alpha 3)
- PSMA7 (proteasome 20S subunit alpha 7)
- PSMB2 (proteasome 20S subunit beta 2)
- PSMD1 (proteasome 26S subunit, non-ATPase 1)
- ADRM1 (ADRM1 26S proteasome ubiquitin receptor)
- PSMC3 (proteasome 26S subunit, ATPase 3)
- OAZ3 (ornithine decarboxylase antizyme 3)
- PSMB3 (proteasome 20S subunit beta 3)
- PSMB5 (proteasome 20S subunit beta 5)
- SEM1 (SEM1 26S proteasome subunit)
- PSMA1 (proteasome 20S subunit alpha 1)
- PSMB1 (proteasome 20S subunit beta 1)
- PSMD14 (proteasome 26S subunit, non-ATPase 14)
- NQO1 (NAD(P)H quinone dehydrogenase 1)
- PSMA6 (proteasome 20S subunit alpha 6)
- PSMD11 (proteasome 26S subunit, non-ATPase 11)
- PSMD3 (proteasome 26S subunit, non-ATPase 3)
- PSMA2 (proteasome 20S subunit alpha 2)
- PSMC2 (proteasome 26S subunit, ATPase 2)
- PSMC6 (proteasome 26S subunit, ATPase 6)
- AZIN1 (antizyme inhibitor 1)
- PSMD7 (proteasome 26S subunit, non-ATPase 7)
- OAZ2 (ornithine decarboxylase antizyme 2)

Link: https://reactome.org/PathwayBrowser/#/R-HSA-350562
